Organism: Mus musculus
Source: miEAA, NPInter mature

microRNAs (10):
- mmu-miR-431-5p
- mmu-miR-205-5p
- mmu-miR-450a-5p
- mmu-miR-7002-3p
- mmu-miR-6382
- mmu-miR-218-5p
- mmu-miR-1224-5p
- mmu-miR-140-5p
- mmu-miR-299a-5p
- mmu-miR-296-5p

microRNA set: NONMMUG044357
